Organism: Homo sapiens
Source: miEAA, miRPathDB Reactome mature

microRNAs (4):
hsa-miR-223-3p, hsa-miR-624-3p, hsa-miR-34a-5p, hsa-miR-4697-3p

microRNA set: TP53 Regulates Transcription of Caspase Activators and Caspases
